Organism: Sus scrofa
Source: Gene Ontology annotations
Aspect: molecular function
Evidence codes: IBA biological aspect of ancestor; IEA electronic annotation

Genes annotated directly (4):
- ESR1 (estrogen receptor 1): enables, IBA; IEA
- ESR2 (estrogen receptor 2): enables, IBA; IEA
- ESRRG (estrogen related receptor gamma): enables, IBA; IEA
- TRIM24 (tripartite motif containing 24): enables, IEA

Genes annotated directly: enables, IBA (6):
AR ESRRA NR3C1 NR3C2 NR6A1 PGR

GO term: estrogen response element binding
Binding to an estrogen response element (ERE), a conserved sequence found in the promoters of genes whose expression is regulated in response to estrogen.
Identifier: GO:0034056
Synonyms: ERE binding
Parent terms: is a RNA polymerase II cis-regulatory region sequence-specific DNA binding
